Gastrointestinal ulcer
Homo sapiens, DisGeNET, all sources

UMLS: C0237938
Class: Disease or Syndrome

Score below 0.1, mostly text-mined (9):
- EGF (epidermal growth factor)
- MMP3 (matrix metallopeptidase 3)
- MMP7 (matrix metallopeptidase 7)
- MT-CO2 (mitochondrially encoded cytochrome c oxidase II)
- PTGS1 (prostaglandin-endoperoxide synthase 1)
- PTGS2 (prostaglandin-endoperoxide synthase 2)
- VEGFA (vascular endothelial growth factor A)
- IL22 (interleukin 22)
- MTCO2P12 (MT-CO2 pseudogene 12)
